Organism: Rattus norvegicus
Source: Gene Ontology annotations
Aspect: biological process
Evidence codes: ISO sequence orthology

Genes annotated directly (1):
- Ank2 (ankyrin 2): involved in, ISO

GO term: protein localization to T-tubule
A process in which a protein is transported to, or maintained in, the T-tubule. The T-tubule is an invagination of the plasma membrane of a muscle cell that extends inward from the cell surface around each myofibril.
Identifier: GO:0036371
Synonyms: protein localisation to T-tubule; protein localization to T tubule; protein localization to transverse tubule
Parent terms: is a protein localization to plasma membrane
